Anterior pituitary insufficiency familial
Homo sapiens, Enrichr library Rare Diseases AutoRIF ARCHS4 Predictions

Set type: genes associated with a disease
Resource: https://amp.pharm.mssm.edu/geneshot/

Genes (200):
F11, G6PC1, NLRP11, KNG1, OAF, C3, NPC1, GCKR, CERS2, ANGPTL3, NAT2, ORM2, SLC22A7, F9, FDXR, BAAT, OBSL1, NLRP5, C5, C4B, GJB1, APOF, LRP5, MBL2, ANG,
SERPIND1, PLGLB2, C4BPA, C8A, APOC4-APOC2, MLXIPL, F12, UGT1A4, USP35, MOGS, TUBB8B, PADI6, SERPINA4, SLC39A14, NR5A1, NR1H4, APOC1, SLC28A1, MST1P2, PAH, F5, C4A, CFHR5, ABCC6, SERPINA1,
SERPINC1, TMEM63B, ITIH1, SLC47A1, C9, ZAR1L, LPA, ARHGEF10L, TENT4A, NLRP4, TDO2, HGFAC, CYP2C9, ITIH2, SLC2A2, FMO5, CYP17A1, LSS, PLG, AGXT, ACSM2B, CYP2D6, NR1I2, TMPRSS6, ASGR1,
PCSK6, SERPINA7, FGA, DPYS, CFI, SLC25A47, PC, C2, PRODH2, TUBB8, ABCB4, UGT2B10, MST1, FGG, SLC38A3, CPB2, C11orf40, FGL1, AFM, A1CF, CYP4F2, CYP2E1, HGD, ARG1, INHBC,
ADH6, CYP4A11, HSD17B6, MGRN1, STAR, CYP8B1, INHA, ADH4, SLC22A1, F7, PABPN1L, IHH, FGB, GLYCTK, ABCC6P1, EPHX1, SLCO1B1, CYP2A6, ASGR2, SLC13A5, AKR1C4, C8B, ORMDL3, POR, VTN,
CYP11A1, ACSM2A, ACSM5, PROC, ITIH3, ABCG8, GYS2, F2, C1RL, HABP2, HPD, BAG6, CYP2C18, HPN, SARDH, ALB, TUBB8P7, NLRP9, HNF4A, NLRP13, ITIH4, MAT1A, MST1L, GLYATL1, SCARB1,
AGT, ORM1, ADH1A, ATXN2L, TAT, FTCD, REXO1, CFB, C3P1, SLC5A9, MOV10, APOC2, FBRS, SEMA4G, ZP2, SULT2A1, UROC1, CYP2C8, HPX, AOX1, H6PD, AMDHD1, APOH, REEP6, KPNA7,
SEC16B, OTC, AHSG, ALDH4A1, RGN, HPR, UGT2B7, PON1, AGFG2, AMBP, C6, SAA4, HAO1, HAO2, ZSWIM8, CYP4A22, SERPINF2, MTND4P20, APOA5, APOC3, ZP4, SERPINA5, RP5-966M1.6, SELENOP, PCK2
